Organism: Homo sapiens
Source: Harmonizome dataset COSMIC Cell Line Gene Mutation Profiles
Set type: cell line
Association: gene-cell line associations by mutation of gene in cell line
Measurement: gene mutation by data aggregation

Genes (393):
PIK3CB, EPHB6, OR4A5, USF3, SOX30, XRN1, PRDM8, SMYD1, NFXL1, CACNA1E, ASXL1, MC1R, CNTN4, CAMK2A, SH2D4B, THEMIS, CEP43, ARHGAP45, SYNE2, CRACR2A, SH3BP1, ELFN2, MOGAT3, MECP2, CDCA5,
DNAJC13, ZNF429, SLC47A2, PAOX, LTBP4, TNFRSF13B, SLC26A8, EVPL, PTGS2, CUL4B, CTIF, SYNE1, PLCH1, MIB1, SLC2A8, KAT6B, NXPE3, NAV1, NRXN3, SLC35F4, KIAA0930, PABPC1, CBX2, IL23R, KCNQ3,
CXCR1, MED24, KRT6A, L3MBTL1, CASP8AP2, IL33R, ATP7B, SGSM1, ACP3, KLHL38, USP33, BLTP3B, ANAPC2, CLCN5, TDRD3, FLOT2, TGIF1, CDH22, PGA4, PCDHGB1, TMEM255B, RPAP1, KMT2C, CCDC60, STOML2,
ZBBX, LRFN1, FBLIM1, RSKR, PIGL, NXF5, TRIM29, EP400P1, CHEK2, DCTN1, MUC19, CEP164, ABCB8, ZBTB48, NOSIP, TRIM5, RNF215, NCAPH2, DNAH7, TENM2, GNAI3, GHSR, SPEG, CLSTN2, PLG,
ANXA11, FAM50A, SLC6A17, PHF24, QRICH2, ZIM2, NADK, TMEM187, RBM4B, CCT8L2, NBPF20, AGBL4, TNIP1, MUCL3, KHDRBS2, BRD9, SLC38A6, KLHL12, ADAMTS9, SEMA3E, TYW2, CEP350, COL6A3, TLR4, NCAPD3,
PRKD3, ARHGAP23, BTN3A1, GLIS3, CTSZ, CCDC116, HS6ST2, CCDC149, CLEC17A, HINFP, RIOK1, GPR63, CPSF1, RP1, IMMP2L, ALKBH5, DMRTB1, TPM2, CRNKL1, SLC6A4, ALG13, TEKT1, SLC22A25, CAMTA1, MYNN,
OR2T10, PGA5, CAMKV, RPRD2, ARRB1, SCML4, SMARCAL1, CDK5RAP2, NEU1, PLCG2, ARFGAP1, ERCC6, CDK20, PRAMEF16, MRTFA, ZNF628, FXYD4, ZNF292, VEPH1, FBXL6, F8, OR2L3, SRSF11, SYDE2, MGAM,
RNH1, GIPR, OR14K1, OR4D9, REXO1, RYR2, KCTD9P2, TTC7A, VCAN, KRTAP10-6, SVIL, RYR3, CSNK1E, INTS7, EPB41L4B, ATP6V1B1, LRP1, PCDHGC3, KLHDC1, AMIGO2, ENTPD7, TTLL7, WDR49, EXOC3, USP24,
ATM, PPP2R5A, SNAI3, CLDN16, DNAJC6, IFNA21, MCOLN2, POLE, RFXANK, RAD50, PTDSS1, PROS1, NRXN2, VSIG1, HAUS3, ZFHX4, TNXB, SYPL2, ACAD11, C5AR2, FGF22, NANOS3, ITPRID1, LIMK2, MGA,
STXBP5L, CLCN2, PGGHG, EIF4A2, SHISA9, PIGT, RBM19, ITIH2, FAM182A, SAP130, RBM12B, SEC23IP, ZNF613, PIK3R4, IGFN1, MXRA5, TROAP, CLDN25, OR7G1, ZNF248, ZNF710, SHE, PPOX, ABCC2, PHKG2,
DNASE2, SLC9A9, R3HCC1L, DIDO1, KALRN, KCNH3, FLT4, TMEM131, STAG3, LAGE3, SSX1, NCDN, RHOA, SIN3B, PRKG2, PCDHGA12, FLG2, LRRK2, CLRN3, UBL3, ZNF614, EFCAB5, GTF2F1, GGT1, PAM,
MARCHF11, QPCT, EFNB1, RUVBL1, CNNM3, AP5Z1, SLC22A6, ZNF775, OR1M1, GBP4, IMPG1, LRRC41, ACOT11, ZNF696, GDF6, PRKACG, MYO3B, SPTA1, FAM167A, ADCK2, CDAN1, TMCC3, HELZ, ADAMTSL3, NUP107,
THBS4, MBL2, ST7, CGB2, BRCA2, UFD1, CCNB3, HLA-C, SYNPO2L, SCN3A, FBXO17, CARMIL2, ZBTB11, ERICH6, ANO1, PHEX, ZNHIT6, ACVRL1, SLC5A5, LAIR2, OC90, VSIG8, CATSPER4, SELP, RAB3GAP2,
BTBD9, MYORG, PIGN, ARHGAP4, ZNF607, OGG1, NUP205, ARMC9, GORASP2, ZNF521, PSIP1, HIRIP3, ADGRL2, SPOP, ARNT, GPR153, MYO1B, MUC12, SPATA31A6, IFT88, ATF7IP, HLA-B, NOMO1, RSBN1, DNM2,
OR5L2, RXRA, UQCR11, PLEKHA2, PAX6, DNAJC17, LRIF1, CTRL, TP53, WDR6, SEMA5A, BLK, YME1L1, ERBIN, CCT5, ANKRD6, OR10J1, RLF, LCA10, LRTM2, RAB1A, EPHB2, CACNA1C, TRRAP, BBS1,
GABRA1, SAA3P, PRRT4, ENTR1, ITIH5, EMILIN1, ZNF609, SARS2, DOT1L, MUSK, NPAS4, TSEN34, RASA1, GOLGA8F, TPRA1, PCDHA2, IRAK1, HEATR6

Gene list: OVCAR-4
